Organism: Xenopus laevis
Source: Gene Ontology annotations
Aspect: biological process
Evidence codes: IEA electronic annotation

Genes annotated directly (2):
- tkt.L (transketolase L homeolog): acts upstream of or within, IEA
- tkt.S (transketolase S homeolog): acts upstream of or within, IEA

Further genes annotated to more specific terms (2):
rpia.L, tpi1.S

GO term: glyceraldehyde-3-phosphate metabolic process
The chemical reactions and pathways involving glyceraldehyde-3-phosphate, an important intermediate in glycolysis.
Identifier: GO:0019682
Synonyms: glyceraldehyde 3-phosphate metabolic process; glyceraldehyde 3-phosphate metabolism; glyceraldehyde-3-phosphate metabolism
Parent terms: is a aldehyde metabolic process; is a organophosphate metabolic process; is a carbohydrate derivative metabolic process
Child terms with annotated genes: pentose-phosphate shunt, non-oxidative branch (1); glyceraldehyde-3-phosphate biosynthetic process (1)
